Organism: Gallus gallus
Source: Gene Ontology annotations
Aspect: molecular function
Evidence codes: IEA electronic annotation

Genes annotated directly (2):
- LOC425662: enables, IEA
- SELENBP1 (selenium binding protein 1): enables, IEA

GO term: methanethiol oxidase activity
Catalysis of the reaction: methanethiol + O2 + H2O = hydrogen sulfide + formaldehyde + H2O2 + H+.
Identifier: GO:0018549
Parent terms: is a oxidoreductase activity, acting on a sulfur group of donors, oxygen as acceptor
